# hsa-miR-520g

Organism: Homo sapiens
Source: Harmonizome dataset TargetScan Predicted Conserved microRNA Targets
Set type: microRNA
Association: target gene-microRNA associations predicted using conserved miRNA seed sequences
Measurement: association by computational motif search

Genes (585):
CT83, ANGPT2, GMCL1, DIDO1, GTF2IRD2, ZNF543, RTCA, RRAGD, SLC41A1, CAMK2N1, GORASP1, SORL1, WNK1, ITGAV, CKS1B, GTF2IRD2B, ZNF74, ORAI1, MOSPD1, FANK1, PEX11B, BMP6, CPSF6, VCL, DBX2,
LUC7L3, WDR1, TAGAP, VLDLR, CRCT1, FBXO39, NR4A2, UBE2W, MYCN, ADGRG7, POLR3G, TBKBP1, ZC3H7B, HEPH, MAP3K2, CHUK, BET1, DNAJB5, SENP1, TBC1D15, NAP1L5, SMOC2, NPAS3, ATL1, KLHL29,
ZNF280B, ERC1, ASAH1, NIBAN1, MSMO1, USP9X, PRUNE1, SYT1, LRRTM3, CALU, KCNQ4, PITPNA, SEPTIN8, FIBIN, RFX4, LPAR5, TBC1D5, KMT5B, SCD5, SEZ6L, ENTPD4, PLEKHA8, TCF3, OSBPL10, MAP3K9,
PCDH7, RAB5B, ARAP2, HIPK2, CPEB3, GABRR1, DMTF1, CSMD3, EPHX3, VPS26A, IRX3, MAGEB1, SMAD7, MACC1, RAB11B, FBN1, ZNF667, BRD1, FBXL2, RHOV, GSK3B, DPYSL5, FAM177A1, JAK1, LINGO1,
LIMK1, SALL1, SAMTOR, KCNIP1, MAP3K13, SHOX2, KIF26B, CHML, SINHCAF, TAF5L, NAALADL2, SFMBT1, PDE4A, DBN1, FLRT3, ATP2B1, CELSR3, ABCA1, BNIP3L, RNF216, ENC1, TMEM168, YPEL2, EPHA5, KRTAP9-9,
CASP7, DPH6, S1PR1, KRT81, OCLN, TBC1D9, KPNA1, ELK4, ZNF362, TMEM123, E2F1, GJA1, TMPO, CBX5, SLC45A4, STK17A, CEP63, PLAGL2, KCNE4, SIRT6, NLK, RAB39B, ITPKB, EHD3, MSANTD4,
MOSMO, MEF2A, TGFB2, ARHGAP42, NPEPL1, NPAS2, CDKN1A, RAPGEF5, GRIN3A, TNRC6A, RBSN, TMEM245, AAK1, FLRT2, PDIA3, ARID4B, PRICKLE2, LRP8, ZFAND3, PAPOLG, AFG1L, MKNK1, IRAK4, DNAJB6, AMOT,
MIPOL1, SDC2, PAFAH1B2, IRX6, EPHB2, TET3, MAPRE1, ACBD5, IFFO2, SLC46A3, SMARCA5, CSTPP1, KLF10, ZBTB6, PFN2, CLIP2, THRA, P4HA3, RAB12, ZFHX3, EPHB4, PLEKHH2, ERLEC1, LDLR, SMAD6,
SYNPO2, EIF4E, MEGF9, ADAMTSL3, ZNF830, IL2RA, KCNH1, EBF3, ICE1, TRIM8, TENM1, DPF3, GCC2, IQSEC1, RALGPS1, BRAP, STK33, ANGPT1, TP53INP1, LHX8, TMUB2, LAT, LDLRAD3, SRSF11, CHAF1A,
HMGCS1, SEZ6, THAP6, TRPS1, EMSY, RYR3, SATB2, TXNIP, MMP2, ETF1, PPP6C, MAF1, LCLAT1, RACGAP1, ZBTB39, CIT, SOCS7, TTN, TRPA1, SOCS6, EIF4G2, UNKL, KPNA3, RAB2A, HIF1A,
TBL1X, PPP6R2, USP12, ARL4C, RUNDC1, DCAF8, GNAI3, FAM216B, TNFAIP1, ME2, RBM25, HAPSTR1, FBXW11, EEA1, TTYH2, PRUNE2, SLC5A3, CHM, MEF2D, ARHGEF40, TRIM33, LRP2, SRSF6, TENT5B, RND3,
ADGRB2, CEP57, TNFSF11, SUMF1, CNOT12, BCOR, UBE2J1, OCRL, ZCCHC2, TLE4, ARHGEF11, CAPN7, FASTK, AJUBA, PKN2, TFEB, SS18L1, OGA, PIP4K2C, SPRY4, MAPK9, MAP2K4, SLC49A4, TCF7L2, ZFP91,
TVP23B, CCP110, DMRTA2, MAN1A2, ANP32E, NECTIN2, HOOK1, GABPA, MAP3K8, SESTD1, MAT2A, GBF1, GMEB2, ZNF706, RIMKLA, KIAA0408, ARL4A, SPTSSA, LIMCH1, TBX3, PARM1, PSTPIP2, RPS6KA2, FAM133B, NAA25,
RAPGEFL1, ABHD13, KREMEN1, ATP2C1, SIRT7, PHF13, NKTR, OSER1, LRP4, TMEM26, JAZF1, CLCA2, MALT1, CBX3, CMPK1, GRB2, IGSF3, HMGA2, FXR1, NBEA, POU6F1, RP1L1, MTMR3, RASSF3, MEIS2,
RHO, CHIC1, WEE1, LRP1, MS4A2, NPTX1, TVP23C, NEUROG2, ENPP1, CA12, ATP1B2, TLR4, SETBP1, MIA3, RCC2, XRRA1, KAT6A, CCND2, TGOLN2, HMGB3, SLC2A4RG, PAFAH2, PALM2AKAP2, ARMC8, DTL,
GLYR1, CRTC2, SSC4D, HOOK3, PXYLP1, DCBLD2, PRKAR2A, L1CAM, GAB3, HOMEZ, ZSCAN25, CUL3, PLCB1, TMOD2, MAST3, HNRNPA3, ZC2HC1C, RTL3, CRAMP1, DAPK2, TNKS, HDAC4, DMD, TGFBR1, APBB2,
ADAMTS19, ETS1, RNF144B, ZBTB43, GPBP1, TET2, ZDHHC9, NEDD4L, GLIS3, FMNL3, TMC5, ANP32A, PPP1R9A, RAB11FIP5, CUX1, CHD9, SLC6A9, MTMR7, VEGFA, SLC30A3, ZNF385A, EFNB1, CACUL1, TSPAN9, CBX2,
UBXN7, SLF2, MYCBP, BCL11A, CCDC6, FBXO41, RUNX3, FBXL5, TRPC5, MBD2, WIPI2, CREBRF, ADAMTS5, ENY2, FAIM2, DYRK1A, NMT2, NHLH1, SLC2A3, RUBCN, MED13L, ATAD2B, LMBR1, MLLT1, EFNB2,
ELAVL2, PTK2B, RAB11FIP4, CSRNP3, DNM2, PEAK1, ZFX, MARK4, RPS6KA3, MAP2K3, ADIPOR2, CIC, PSME3, C2CD2, CELSR2, NCOA3, YPEL1, RAB8B, TP53INP2, MXI1, SLC9A2, GLDN, SULF1, RAB21, DIRAS2,
SKI, PCDHAC2, PCDHAC1, PCDHA9, PCDHA8, PCDHA12, PCDHA10, PCDHA2, PCDHA3, PCDHA1, PCDHA6, EIF5, PCDHA7, PCDHA13, PCDHA11, PCDHA5, PCDHA4, PDE7B, CCDC25, UNC5C, ATOH8, ERO1B, PCNX1, EXD2, RUNX1T1,
FNDC3A, PTPRJ, NUFIP2, DHDDS, ZBTB7A, PCDH19, PCYT1B, LIN28B, ENAH, NFIA, AGPS, EHF, ERBB4, DNAJC16, LIF, ASH1L, AKAP11, SERBP1, EEIG1, TSHZ2, PITX1, MAP3K14, MTCL3, MARCHF1, KLF12,
MID1, TRABD2B, HS2ST1, PLEKHM1, TGFBR3, ITCH, SGCB, NUCKS1, NRIP3, ULK2, ABL2, FZD3, CLSPN, ZNF805, NR4A3, AKT3, ANTXR2, RUNX1, PDK3, SEMA5A, SLC24A4, KLHL3, OTUD4, NEUROD2, ST8SIA3,
PURB, WNK3, SPRED1, L2HGDH, WBP1L, SLC1A2, TRDMT1, BTBD7, NSD2, LPP, NT5C2, DLGAP2, RTL10, MED1, SLC30A8, ATP2B2, PRRX1, SLC25A36, SAMD8, PPARGC1B, VAV2, GRHL2, SMIM12, MBNL3, ABHD2,
INO80D, GDA, WDR82, CTIF, DTWD2, SLC39A14, MXD1, AFF4, BNC2, IGF2BP1

Link: http://www.targetscan.org/cgi-bin/targetscan/vert_70/targetscan.cgi?mirg=hsa-miR-520g
